dopamine uptake involved in synaptic transmission
Danio rerio, Gene Ontology annotations

The directed movement of dopamine into a presynaptic neuron or glial cell. In this context, dopamine is a catecholamine neurotransmitter and a metabolic precursor of noradrenaline and adrenaline.

Identifier: GO:0051583
Synonyms: dopamine import involved in synaptic transmission; dopamine reuptake involved in synaptic transmission
Parent terms: is a dopamine uptake; is a neurotransmitter reuptake; part of synaptic transmission, dopaminergic
Aspect: biological process
Evidence codes: IBA biological aspect of ancestor

Genes annotated directly (1):
- slc6a2 (solute carrier family 6 member 2): involved in, IBA
